Organism: Saccharomyces cerevisiae S288C
Source: Gene Ontology annotations
Aspect: biological process
Evidence codes: IBA biological aspect of ancestor; IDA direct assay; IEA electronic annotation; IMP mutant phenotype; TAS traceable author statement

Genes annotated directly (6):
- DIM1 (putative dimethyladenosine transferase): involved in, IMP PMID:8064863; IEA
- NOP56 (snoRNP complex protein NOP56): involved in, TAS PMID:10690410
- PUS5 (pseudouridine synthase PUS5): involved in, IMP PMID:10756195
- MRM1 (Mrm1p): involved in, IDA PMID:8643404; IBA
- CBF5 (pseudouridine synthase CBF5): involved in, IMP PMID:9472021
- KRE33 (ribosome biosynthesis protein KRE33): involved in, IEA

Further genes annotated to more specific terms (91):
MRM2 RIB2 SNR48 SNR67 SNR72 SNR74 SNR34 SNR80 SNR39B BMT5 SNR47 NOP2 SNR33 SNR191 SNR54 SNR71 SNR56 TSR3 SNR49 SNR83 SNR35 SNR5 SNR68 SNR36 SNR189
SNR60 SNR50 YMR265C SNR31 SNR11 PUS9 SNR86 SNR32 SNR65 NOP10 SNR46 EMG1 SNR8 SNR24 GAR1 SNR66 NOP1 SNR84 SNR40 SNR53 SNR41 RCM1 SNR45 SNR73 SNR51
NOP58 SNR75 SNR87 SNR64 SNR4 SNR44 SNR70 BMT6 SNR55 SNR63 SNU13 TRM112 SNR9 SNR82 SNR52 SNR77 SNR61 SNR3 SPB1 SNR76 NHP2 SNR58 SNR59 SNR81 PUS7
SNR13 SNR161 SNR85 SNR57 SNR43 BUD23 PUS6 SNR62 SNR78 SNR69 SNR37 SNR10 SNR42 SNI445 SNR79 RRP8

GO term: rRNA modification
The covalent alteration of one or more nucleotides within an rRNA molecule to produce an rRNA molecule with a sequence that differs from that coded genetically.
Identifier: GO:0000154
Parent terms: is a rRNA processing; is a RNA modification
Child terms with annotated genes: rRNA pseudouridine synthesis (38); rRNA methylation (55); rRNA acetylation (4)
